primary autosomal recessive microcephaly 6
Rattus norvegicus, Alliance of Genome Resources disease annotations

A primary autosomal recessive microcephaly that has material basis in homozygous or compound heterozygous mutation in the CENPJ gene on chromosome 13q12.

Identifier: DOID:0070290
Synonyms: MCPH6
Parent terms: is a autosomal recessive primary microcephaly
Evidence codes: IEA electronic annotation

Associated genes (2):
- Cpap (centrosome assembly and centriole elongation protein): implicated via orthology, IEA based on CPAP (Hsa), Sas-4 (Dme)
- Tcp10b (t-complex protein 10b): implicated via orthology, IEA based on Sas-4 (Dme)
